Organism: Mus musculus (genes given as human orthologs)
Source: Harmonizome
observed phenotypes of transgenic mice collected from mouse phenotyping studies

## achlorhydria
absence of hydrochloric acid in the gastric secretions (Mammalian Phenotype Ontology, MP_0008003)
Genes: ATP4A, EZR, KCNE2, SLC4A2

## uraturia
passage of an increased amount of any salt or ester of uric acid (urate) in the urine (Mammalian Phenotype Ontology, MP_0011537)
Genes: SLC22A12, SLC2A9

## endometrium inflammation
Genes: EPHA1

## colonic necrosis
morphological changes resulting from pathological death of some or all colon tissue; usually due to irreversible damage (Mammalian Phenotype Ontology, MP_0001652)
Genes: NR5A2, RORC, TGFB1, TLR2

## uterus inflammation
local accumulation of fluid, plasma proteins, and leukocytes in the uterus (Mammalian Phenotype Ontology, MP_0009080)
Genes: ABCA1, EPHA1, PGR

## misaligned sternebrae
abnormal alignment of the sternebrae along the ventral midline (Mammalian Phenotype Ontology, MP_0012285)
Genes: HOXB2, IFT27

## anovaginal fistula
an abnormal anatomical passage that connects the anal canal and the vagina (Mammalian Phenotype Ontology, MP_0009098)
Genes: SALL4

## chromatolysis
the dissolution of the granules of chromophil substance in a nerve cell body that may occur in injured cells or axons (Mammalian Phenotype Ontology, MP_0002883)
Genes: ATP8A2, CDK5, DST, PITPNA

## thoracoschisis
congenital fissure of the chest wall (Mammalian Phenotype Ontology, MP_0008923)
Genes: GRHL2

## periinsulitis
an accumulation of macrophages, dendritic cells, and B and T lymphocytes in the periductal areas of the pancreas but outside the islet cell areas; often occurs prior to intra-insulitis of the islet cell areas (Mammalian Phenotype Ontology, MP_0005580)
Genes: CIITA, LEPR, PRF1, TNFRSF1B

## hypochlorhydria
reduced hydrochloric acid content of the gastric secretions (Mammalian Phenotype Ontology, MP_0008001)
Genes: KCNE2, KCNQ1, SLC9A2, SLC9A4, TRIM50

## hypospadia
a urethral opening located below the normal location; in males, the opening is usually on the ventral surface of the penis, and in females, the opening is usually in the vagina (Mammalian Phenotype Ontology, MP_0003124)
Genes: EFNB2, EPHB2, FGF10, FGFR2, FKBP4, HOXA13

## camptomelia
A bending or abnormal curvature of a long bone. (Human Phenotype Ontology, HP_0006487)
Genes: COL1A2, FSTL1, GLI3, PHEX, TMEM107

## rectovaginal fistula
The presence of a fistula between the vagina and the rectum. (Human Phenotype Ontology, HP_0000143)
Genes: TP63

## ocular hypotension
Genes: ADORA3, BEST2, ROCK1, ROCK2

## meroanencephaly
type of anencephaly in which the brain and cranium are present in rudimentary form (Mammalian Phenotype Ontology, MP_0002778)
Genes: ALX1

## glutaricadicuria
an accumulation of an intermediate of tryptophan catabolism in the urine (Mammalian Phenotype Ontology, MP_0002931)
Genes: GCDH

## venoocclusion
blockage of blood flow through one or more veins (Mammalian Phenotype Ontology, MP_0006137)
Genes: EPHA3, CCN3, PLG, SERPINC1

## erythruria
passage of red colored urine (Mammalian Phenotype Ontology, MP_0011414)
Genes: HMBS, UROS

## carpoptosis
paralysis of the extensors of the wrist and fingers; most often caused by a lesion of the radial nerve (Mammalian Phenotype Ontology, MP_0005162)
Genes: CHAT, CHRNA1, MAPK6

## leukocyturia
presence of white blood cells in the urine (Mammalian Phenotype Ontology, MP_0011418)
Genes: COL4A4, MYO1E, SCARB2

## hemoglobinemia
the presence of free hemoglobin in the blood plasma, an indication of significant intravascular hemolysis (Mammalian Phenotype Ontology, MP_0000332)
Genes: CD59, HP

## nephron necrosis
morphological changes resulting from pathological death of nephron tissue; usually due to irreversible damage (Mammalian Phenotype Ontology, MP_0011291)
Genes: CDH6

## erythrocyturia
presence of red blood cells in the urine (Mammalian Phenotype Ontology, MP_0011419)
Genes: DDR1

## echinocytosis
a state in which the red blood cells have multiple small projections appearing over the cell circumference resembling a small burr or a sea urchin (Mammalian Phenotype Ontology, MP_0000256)
Genes: CD59, DIAPH1, PPP1R15B, PRDX2, SLC20A1

## atrial endocarditis
inflammation affecting the atrial chambers of the heart (Mammalian Phenotype Ontology, MP_0001854)
Genes: TGFB1

## hemarthrosis
Genes: FGA

## bilirubinuria
presence of conjugated bilirubin in the urine (Mammalian Phenotype Ontology, MP_0011464)
Genes: ABCC2

## myelencephalic blebs
presence of blister-like structures formed on the posterior portion of the embryonic hindbrain that are usually filled with blood (Mammalian Phenotype Ontology, MP_0008857)
Genes: KITLG

## anhidrosis
OMIM mapping confirmed by DO. [SN]. (Human Disease Ontology, DOID_11156)
Genes: EDA


Collection: MPO Gene-Phenotype Associations
